Organism: Homo sapiens
Source: Harmonizome dataset GO Biological Process Annotations
Set type: biological process
Association: gene-biological process associations from curated gene annotations
Measurement: association by literature curation

Genes (8):
SERINC5, SERINC3, SERINC2, SLC38A7, SERINC1, SLC1A4, SLC7A10, SLC1A5

Gene list: l-serine transport
The directed movement of L-serine, the L-enantiomer of 2-amino-3-hydroxypropanoic acid, into, out of or within a cell, or between cells, by means of some agent such as a transporter or pore. (Gene Ontology, GO_0015825)
Link: http://amigo.geneontology.org/amigo/term/GO:0015825
